NR2C1 (nuclear receptor subfamily 2 group C member 1)
Homo sapiens, DoRothEA, low-confidence levels D and E

Confidence scale: A (highest, curated) to E (lowest, predicted from motifs or co-expression)

Confidence E, negative mode of regulation (888):
ZNF541, KATNBL1, ZMYM2, LMBR1L, FAM76A, SPAAR, TAPT1, LRP12, ARHGAP42, NBPF12, RPRM, TRAF3IP3, MED12, MSH6, CCNI2, PLXNA1, PIGG, PRKCZ, DDX17, GUCA2A, BLTP1, NRG4, ANKZF1, OSGEP, USP37,
OTUD7A, SRSF5, OR4F6, CLEC2D, RBM17, ANAPC4, ALDH1L1, CFAP69, WDR91, HSD17B3, WBP1, TMEM50B, CCT7, HSD17B8, PPP6R3, SEC31B, BRD2, SMIM8, N4BP2L1, DUOX1, VPS13A, DLK2, RBM25, VAMP4, EID2B,
PTBP2, UBAP2, BDH2, PERM1, MAP3K12, INTS6L, SRGAP2, PIAS2, ZNF519, PPWD1, MTF2, BAG2, SYT15, RNF115, ZNG1C, LOXL2, GK5, KDM5D, ZRANB2, ZNF566, PAX8, ZNF655, LY6G5B, PAN3, RBSN,
WDR75, FER1L5, NEO1, SLC6A16, DZIP1, BEST4, ADHFE1, CCNL2, RICTOR, SP110, IFFO1, NRBP2, ADSS1, ZMYM4, TOR4A, NPEPL1, CSPG4, STRA8, SP2, CCDC39, WDR33, TBC1D3H, ACOT8, RNPC3, STX16-NPEPL1,
CRAMP1, ANKDD1A, VWA3A, GOLGA8N, BEND7, TSPAN7, TNFAIP1, IFT81, FAM219A, LNP1, GCFC2, ALG13, PCGF6, CEP57, WSB1, GPRC5C, CLDN11, FRS3, FXYD1, WTAP, ATP13A1, POU5F1, SREK1, RBM45, FAM193B,
NPHP3, CARD10, CCDC50, SLC25A36, NBPF11, SRSF2, FBXL15, SMYD3, COL18A1, OR4X2, MAFG, ZNF354C, DNAJB5, KARS1, STRADB, HILPDA, KANSL3, USP44, SLC25A6, TMEM53, USP3, LPAR2, LBHD1, ATP8B4, PPEF1,
RC3H1, MAPK8, DHRS2, EMC10, CFHR1, ECI2, APBB1IP, REV1, KCNC2, PCBP1, LSM1, LRCH3, FAM221A, DEFB124, ZNF529, IKBKB, SLC19A1, RBM44, C2orf92, ASXL1, KRTAP5-7, VPS36, MRRF, SEMA4G, LIMK1,
EP400P1, CD46, NWD2, ARMCX4, USP49, ORMDL1, BCORL1, CYP27A1, TOMM40, ZFPM1, ABCB7, ANKRD9, ANGEL2, METTL17, DISP1, SEPTIN4, IL23R, PDE8A, NPHP1, DYNC2I1, PDE6C, ALKBH7, ALG9, GSAP, MAN2A2,
NHSL2, ZNF266, AFDN, RNASE4, LUC7L3, GOLGA6L4, DMTF1, ZNF280C, ALPK1, TMPRSS6, ZNF26, DCUN1D4, SSR4, ATP2B2, FAM204A, SCAMP1, DVL3, MICU3, PLCG1, RFXAP, MGAT3, KLRC1, PHTF2, TARS3, LUC7L2,
ZNF302, ATP6V0A2, MIA2, HMGN3, PDSS1, ARGLU1, SEC61B, CXCR2, MSTN, CRYZL1, RNF146, ERCC3, MKNK2, YTHDC2, LCN9, LYSMD4, ITIH4, TMEM107, SPAG5, PIGL, GATAD1, DTNA, TAF11, STRIP1, ABCA2,
DDHD1, ASCL1, PKD2, ZBTB8A, CPS1, PRKAA1, IL10RB, PFAS, PRR14L, PAXBP1, IGF1R, HNRNPDL, PRPF39, HOXA10, ZDHHC17, TAS2R14, KIR2DL4, COA5, RIT1, TIAL1, MYLK4, RIF1, ITSN1, EPB41, ZNF343,
CNN3, ZNF423, RRAGB, OPLAH, EHMT1, EXOSC10, GNMT, ZGRF1, NR2E1, NOL7, DNAJA3, RASSF2, ALDH4A1, USP28, PAQR4, C19orf18, ARAP3, FBLIM1, SENP6, C7, SEPSECS, SAP18, ZNF451, SPACA6, TGFBRAP1,
UBL5, SYK, RIMKLB, EXOSC9, IQCN, FPGT-TNNI3K, ZNF662, IL40, ZNF333, MSMB, POLR3F, SPATA7, FABP1, CALR, GGTLC2, JARID2, SAXO4, ZSWIM3, PFKFB1, FAM187B, DDX19B, GOLGA8A, FANCM, DGKD, NF2,
EOGT, KCTD11, AMY2B, UBE2V1, HSP90AB1, DENND3, TTC17, MMP13, PKD1, DOCK1, TMEM179, BRWD3, ARMC2, ATAD5, ZC3H7A, ARMH1, SH3KBP1, U2SURP, RAD54L2, DHX35, ZIC3, AHI1, CMTR1, ACOT2, NIPSNAP3B,
IFT20, DUOXA1, BCAT2, NEDD9, ERI1, KRT81, SLC35G5, DRC8, ATG4D, USP45, ATP11A, PSME3, SHROOM1, RFPL3, AFF3, MEGF8, TXNL1, SPATS1, NIT2, CLEC4A, KRT9, ATP5F1E, PRR7, FHIP2A, SRSF10,
NUP107, CCDC88B, PTCD3, ZBED5, SLC7A7, NOP10, TENT4A, MED23, STRADA, NPEPPS, SOX6, CYP11B1, PDZK1, ZNF84, MAP4K5, MALT1, SYCE3, MRPL11, YWHAE, IL11RA, FBXO3, CHLSN, LRRC39, OSM, SECTM1,
APBB3, JPH3, CFAP61, SLC39A4, SH3BGRL3, BIVM, CYTH3, DNAJB14, CLPSL1, B3GLCT, TRIM33, PSG8, HECTD2, NUP210, ZCCHC8, FHAD1, ANG, UPF3A, GATAD2B, SKOR1, TUBGCP3, GTF2IRD2B, ZDHHC6, CSRNP1, LUC7L,
NOS3, PARD3, PMP22, ZNF449, SYCP2L, FNBP1, MTMR1, ZNF251, CACNG3, HTRA2, STOX2, ICA1L, CEP95, STIMATE-MUSTN1, FYRD1, RBM26, PRELID3B, CHKA, LIMA1, NEMP1, GTF2IRD2, DUS1L, TAMALIN, ANXA11, TIAM1,
TMEM239, PPARG, PHF10, STK32C, TRAF5, MEIS1, ZNF418, ZNF700, RAB28, KCTD9, VPS39, TCEA3, SSR1, PON2, SENP7, PDXK, ARHGEF39, CYP2E1, SMARCA4, SDC3, TPH1, ATG14, CCDC14, SCNM1, HPS4,
PJVK, SCML1, AGAP4, CLK4, TRPC1, INMT, ABR, CDK3, SEC61A2, ZNF224, DCUN1D2, AUP1, DNM1, CCDC180, RTTN, MYO1A, BBS4, BBS5, CDK5RAP1, PEG3, RAPGEF3, SUGP2, GOLGB1, ATG2B, PRKD3,
EPB41L5, TACC3, THOC6, RSBN1L, ACBD3, PGBD1, SEC16B, F2RL3, SIK3, ANKRD10, OBSL1, CFAP221, SPG7, NRG3, RPS7, ISCU, PADI2, GSE1, CORO7, SENP5, MDC1, POMT1, TBCEL, SIN3B, BIRC7,
TMEM248, DCAF8, SLC25A27, G2E3, ANKRD13C, TARBP1, OR4D5, WARS2, ATXN2L, TBC1D22A, RPS4X, OSBPL2, CRB3, RAB2B, U2AF1L4, LAS1L, CD209, TNRC6A, CNOT9, TTC32, WDR19, SUPV3L1, SRCAP, SPACA5, CCL23,
KIZ, RBBP6, XRN1, GNAI2, CCDC24, PLEKHH2, CATSPERE, CYP1A1, TXLNG, MFSD8, EXOSC8, MAU2, ZCCHC4, FUOM, ADPGK, FGR, ITGB4, ATAT1, ZNF513, CREBZF, MYEF2, ZNF354B, DNM1L, CDC16, RTL5,
ETNK2, ILKAP, EBAG9, FADS6, CES4A, PHLDB1, CLEC4C, TMEM41B, PAM16, GPR173, INPPL1, RYK, LGALS7, PGC, ABHD18, USP24, TSKU, ATXN3, HSPBAP1, AKR1D1, PDIA6, POLR2F, SAMD11, NRROS, PAFAH1B1,
ERMARD, PLEKHA4, VPS54, CPLANE1, ZNF439, ANKRD33B, ORC2, ERCC5, CENPV, PAK4, XPA, RPS6KC1, QRICH1, SUN1, ATF2, DBF4B, RINT1, GPR108, ZNF383, C21orf58, RBMS2, TRIM13, BECN1, PPP6R1, COG1,
RTEL1-TNFRSF6B, KCNA2, SULF1, YIF1B, CCDC82, PSTPIP1, SMCHD1, CEP164, TMED9, SLC25A14, RELT, VWA3B, ZNG1F, ZNF652, PIEZO1, SRRM1, ANKRD36B, MKNK1, MDK, LCE3A, NR2C2, MPHOSPH8, RPAIN, TULP3, HECTD3,
ST6GALNAC5, ETAA1, ODF2L, KCTD18, GTF2H4, GLMN, PARP12, SLC25A22, TCF25, RPS6KA5, RBFOX2, AP2A2, ADAT2, DPY19L2, GFAP, MYSM1, MRE11, ANKRD36, MRPS28, SCAMP4, NUP54, GRAMD4, KAZALD1, NHLRC3, EYA4,
RCOR3, TRMT11, OVGP1, TMEM80, DOCK5, TNFSF15, CRYGS, EXOG, PDE4C, THUMPD2, PHC3, AJUBA, ZNF160, KPNA5, SMC6, DNAH10, CARMIL3, TPP2, RASSF4, ZNF432, PRKCG, DPF3, MAEL, MLXIPL, OSBPL9,
TMEM134, ZNF461, EPO, PPP1R11, GPATCH8, RNF32, GPATCH2L, DOP1A, TMEM240, AGMAT, MTR, MTFMT, AKAP8L, TLX2, MBTD1, ZNF682, BBIP1, PRICKLE4, STK35, RNF183, DEFA3, ANKRA2, CEP350, WNT16, FAM76B,
SYT12, UACA, HGSNAT, ANAPC2, WDR90, NAA40, BRD9, BRWD1, USF1, OR1Q1, ZNF182, DONSON, SF3B1, SNAPC1, BBS2, WDR45, DPH7, KRTAP5-11, CAMTA2, NUP43, PRDM5, KAT8, ATP1A3, TM2D1, TCERG1,
NSMCE4A, ELFN1, CARF, XIAP, GAREM2, ZNF641, CFLAR, ABCA10, FOLR3, AKAP7, MTERF2, KHDC4, MMP11, STK31, COL4A5, RAB38, NEMP2, ZNF512B, METTL22, CCDC57, ZNF445, SFSWAP, BNIP2, AHRR, CCDC146,
DDHD2, SETX, SMAD4, CACNA1D, SPINK1, SH2D1A, ILDR2, TIA1, VPS41, IL32, THOC1, HSF2, SHFL, CFHR2, TRIT1, CRB1, LPAR3, HIF1AN, BAG4, NEIL1, TBP, MYL7, NAA16, POU6F1, NECAB2,
MED12L, CENATAC, PEX1, PARD3B, CLASP1, VWA8, SEC24C, VCPKMT, PAIP2, LRIG2, ACOT1, DENND6A, NUDT1, ARID5B, ZKSCAN8, GLIS3, DEFA1, PPP2R1B, FAM229A, COLQ, GOLGA8B, RXRB, TMBIM1, FNBP4, RMP64,
TBC1D3F, LRRC1, CDH5, CYP4A11, TSPEAR, IFT88, LMAN2, PHF20L1, SRSF11, MAP3K2, BCLAF3, PARP2, PMPCB, NFATC2IP, DNHD1, TSTD3P, ZBTB40, KLHDC1, RANBP17, DICER1, STARD9, POU2F1, TMEM82, WDR64, TIPE2,
IPO5, ATG12, NINJ2, POT1, AHSA2P, PORCN, PARP6, FLVCR1, CAPRIN2, DGKE, RASAL3, RESP18, RBM28, PRSS33, LINC03041, MROH7, RHOT2, ZIC4, SBF1, LIFR, RNF26, SLC34A3, RAB12, COL4A3, THYN1,
FLVCR2, ADAT3, IRF2BP1, TENT2, CORO7-PAM16, NKTR, CLPTM1L, DPH5, MARK3, PNISR, NDUFAF5, KLHL41, PLXNB1
